GO term: proepicardium cell migration involved in pericardium morphogenesis
Species: Xenopus laevis
Database: Gene Ontology annotations
Description: The coordinated movement of a mesenchymal proepicardial cell to the surface of the developing heart.
Identifier: GO:0003345
Parent terms: is a cell migration involved in heart development; part of pericardium morphogenesis
Aspect: biological process
Evidence codes: ISS sequence or structural similarity

Genes annotated directly (1):
- flrt3.S (fibronectin leucine rich transmembrane protein 3 S homeolog): acts upstream of or within, ISS
